Organism: Homo sapiens
Source: ChEA3 tissue library, fibroblast
Content: genes co-expressed with the factor in samples of this tissue

Co-expressed genes (300):
OR5AK2, TRBV21-1, VN1R71P, MTND1P31, AF146191.8, MS4A13, MC3R, IGFL1P2, MAGEB4, OR5AP1P, FAM47B, TRAV8-3, GPR6, APOBEC1, RESP18, SLC22A24, RP11-542E6.3, OR5M1, RPL12P45, OR4C11, PPP1R26P4, PTCD2P2, ANKRD26P3, MTND5P34, LIPF,
SLC17A3, OSBPL9P4, REXO1L5P, NENFP3, RP13-359K18.1, FABP5P14, RP11-643A5.1, RP11-463J7.1, RP11-758H6.1, RP11-774G5.1, RP11-107P7.2, MTCYBP8, RP11-265D19.8, AF003529.2, LRIT1, OR2L5, IGHV1OR15-9, CXCR2P1, OR5AQ1P, RP11-550A9.1, OR5M9, SLC22A8, RP11-123G9.1, OR11H5P, TGM7,
TUBBP11, VN1R35P, IGHV3OR16-16, CTC-394G3.2, RPS2P25, OR1S2, RP11-323K10.1, REXO1L12P, B4GALNT2P1, RP5-1025A1.2, RP11-1109M24.15, VN1R66P, DEFB106A, RBMY1J, RP1-164L12.1, OR8A3P, YRDCP3, RP11-468N14.09, IFNNP, RP11-188P8.3, TRAV1-2, TRAV14DV4, CDK2AP2P3, RP11-728D14.6, SSR1P1,
MTCO2P6, RP11-366N18.2, RP11-312A15.1, RP11-377H23.1, CTD-2355J17.2, OR10AG1, OR4A50P, GABRG1, ZNF971P, RP11-81M19.1, UGT2B28, RP11-605P22.1, RP11-113D6.3, AC002069.6, RP11-96L14.8, LARP1BP3, FAM187B, IGHV3OR16-12, GOLGA8CP, AC079355.1, TRAV21, RP1-37N7.6, RP11-272P10.3, SSX6P, MTND3P5,
RBM11P1, FAM166AP1, DUX4L20, DUX4L22, DUX4L23, DUX4L24, KIR3DS1, CSN3, OR5D17P, IGHV1OR21-1, OR6C5P, KRTAP10-5, AGGF1P4, AC016908.1, OR10G2, RP11-554D14.1, CLPTM1LP1, OR7E140P, RP11-59E19.3, OR4A43P, OR5M8, CICP18, CRYAA, OR4K1, FNDC3CP,
SSU72L2, KRTAP4-6, MAGEB16, RP11-90K18.1, TRGV10, IGHEP1, UGT1A12P, RP11-659P15.2, OR13C8, CCDC166, AC004022.8, DEFB119, SALL4P2, OR6C74, VN1R5, OR5L2, NEK4P3, GLYATL3, RP11-266I3.9, IFNWP18, CLDN25, OR6B2, OR4C14P, RP11-983G14.2, IGHV3-57,
IGKV1-37, CTD-2564P9.3, OR4A18P, AC062016.3, AC016907.2, MTCYBP20, RP11-589F4.2, RP11-382F24.1, VN1R9P, RP11-127H13.1, MAGEA7P, TSPY10, OR4V1P, OR7E8P, NIPA2P1, KRTAP12-2, IGHV3-42, AC079776.6, RP11-813N20.2, IGHV1OR15-3, AC006022.4, CBLN4, AC012075.1, FAM90A6P, OR4G1P,
GUCA2B, RAC1P8, DUX4L25, RNASE9, CT476828.20, GTF2IP3, OR7E25P, AC092646.1, MYCLP2, SLITRK2, WBP1LP1, RP11-91K8.4, RP11-500M10.1, FAM90A14, RP11-60C6.3, TCP10L3, FAM90A5, OR2M5, MGAT2P2, RP11-810K23.10, OR1X5P, RP11-646J21.7, VN1R96P, GHC-602D8.2, TNP2,
CYP11B2, OR4D11, GSTA7P, RP13-977E11.1, SLC9B1P2, AC000362.1, TARS2P1, RP11-68L18.2, SPATA31D2P, NBPF4, C7orf33, OR4C9P, BECN1P2, OR9A1P, OR10T2, CH507-236L23.4, CT45A2, RP11-314A15.2, ZNF285CP, UGT2B25P, C2orf69P2, OR52E6, AC007115.3, OR11H4, RP11-983G14.5,
UGT2A3, PRSS58, RP11-638L3.2, ANHX, OR4A46P, RP3-492P14.2, RP11-61D1.3, MTND4P34, MS4A8, CTD-2343P13.1, TRIM43CP, RP1-272E8.2, LRIT2, CSHL1, RP13-266I11.1, RP11-775A1.2, THAP12P5, GP9, RP4-555N2.4, MTND2P11, ANKRD26P2, GCSHP1, AC069513.1, NXNP1, USP17L18,
SPPL2C, AC073135.8, CICP6, CLDN17, OR9G1, NKX6-3, EIF2AP4, RP11-536C10.20, CTD-2197M16.1, CEACAM18, OR2M4, TRPC7, DSCR4, AC103564.6, AP001425.14, IL22RA2, RP11-368M16.10, RP11-126O22.4, SCGB1D1, OR4D7P, MROH2A, RP11-261B23.2, CTC-344H19.6, HM190170.1, OR9L1P,
EXOGP1, OR10AD1, OR1G1, DUX4L35, PGBP, FGF3, RP11-402P6.15, STATH, RP11-294C11.1, TRIM49D2, OR52E2, OR51A6P, BSNDP4, RP11-1360M22.2, SFTPA1, RP11-321E2.8, NMNAT1P2, RP11-810K23.6, SIGLEC28P, PVALEF, AC130464.1, PHB1P17, KRABD5P1, AC098826.5, TSPY3

Transcription factor: NEUROD6 (neuronal differentiation 6)
